Organism: Homo sapiens
Source: ChEA3 tissue library, prostate
Content: genes co-expressed with the factor in samples of this tissue

Co-expressed genes (300):
PDE8A, MYOF, PARP6, GCNT3, PTPRE, PAPOLG, RASGRP3, C6orf141, RBMS2, SSH1, TRABD2A, PTPN14, AKAP6, MITF, RNF115, SRGAP1, FGD6, SP140L, SERPINB9, GALC, DST, CLCF1, SIK3, SWAP70, NAV3,
CDIN1, CCL28, DGKG, AP4S1, FBXO27, OSMR, UVRAG, MAP4K5, CRIM1, PAK1, HERC4, EID3, LETM2, ATP6V0A2, TMEM106A, CHST6, HRH1, LRRC34, GPAT3, SCHIP1, SERTAD2, ATP8B3, LYST, TEAD1, OTUD4,
TRPM6, ETS1, RASAL2, AIFM2, CAMK1D, ANKRD33B, CNTNAP1, STAMBPL1, ZNF555, MEIOC, EMILIN2, SLC4A5, KSR1, DENND3, SMAD3, TYW5, SLFN12, ZSWIM6, ZFP42, MYO15A, HPSE, ANXA13, SFMBT2, PHLDB2, CABYR,
IRAK2, DRAM1, BEND7, EVC2, GJC1, SPTB, MLKL, CACHD1, NIPBL, NHS, AGFG1, ZNF826P, MOK, TIAM1, TCF23, CASP10, GIPR, PTPN2, RP11-385D13.1, GNB5, GPRC5A, CELF2, MAP3K14, CCDC88A, BMAL1,
PSTPIP2, NUDT6, RP11-147I3.1, WWTR1, ZFPM2, SPRED3, TRIM6, CCDC198, NPC1, CYP3A5, PLEKHG4B, SLC4A8, RUFY2, DOCK5, ADAMTSL5, PRKCE, ARSJ, SOD2, KLF8, CEP135, CCN1, ATF7IP2, RP11-443P15.2, LMO7, SLC25A21,
ALOX12P2, PLCD4, ELK3, PRDM5, ZBTB38, RUNX1, FMNL2, GABRP, CPM, AXL, RFFL, GAREM1, CACNG8, SRSF12, UBASH3B, GNAL, SHC4, CHD7, CCDC162P, PLA2G4C, SOS2, DCLRE1C, RP11-176H8.1, RPH3A, CAMK1G,
USP6NL, HUNK, FBXO48, CTD-2554C21.2, ST3GAL2, ARID3B, BACH2, UBXN2A, NR3C1, IL15RA, KMO, LIX1L, ARHGAP21, CGAS, SLC36A4, TFCP2, ICAM1, TNNT2, ARHGAP5, SCN3B, SMG9, NIBAN3, MYOM3, NUBPL, FOXL2NB,
RABGAP1L, PRELID2, OR7D2, LMO3, KIR3DX1, TRIO, SHISAL1, RP11-455G16.1, MAP3K15, IL12RB1, GSTO2, THADA, PRKCA, SLC6A6, MACC1, ZNF660, REL, SDR42E1, SAG, OLA1P3, CCL22, DENND2C, NPTX1, TIPE1, MCF2L2,
MAPK6P3, RPS6KA5, MAML2, PI4KAP2, ABRAXAS1, SLC19A3, ADAMTS16, PELI1, SLFN13, ITK, CREB5, RNF212, HHAT, MYO3A, ZNF557, MACF1, RP11-687F6.4, TRAF1, ZNF619, MLLT10, CCDC127, ZCCHC8, EPB41L4A, PRRC2C, PRDM7,
TXK, IZUMO2, SKAP1, AKR1E2, ADD2, ARHGAP42, KCNQ3, P2RY6, CHST15, LRRC74B, HTATIP2, APBB2, DOCK11, ADGRE2, SPTBN1, ACKR2, CHP2, NR5A2, KIFC3, ADAMTS9, STRN3, ZNF655, CCNJ, TLR6, LYRM4,
CTCFL, KCNH1, SCRG1, PCGF5, CCDC158, ETV6, RNF169, PDZD7, SCAF4, SLC7A6OS, SYNJ2, CNTNAP3B, SP100, ALPK1, ESR2, KHDC1, USP44, CPNE8, TMC7, ERN2, IFNAR2, SYNE2, DNM1P46, PDE6A, ITSN2,
NAV2, ANKS4B, GPATCH8, LYN, FCHO1, GTF3AP2, PITPNC1, USHBP1, SLC1A6, ZNF114, CACUL1, WHAMMP3, C3orf52, CLIP4, RP11-386I23.1, QTRT2, CEMIP2, DNAH11, BATF3, TUBGCP4, RICTOR, IL27RA, EPPIN, ASPA, GRAPL

Transcription factor: L3MBTL4 (L3MBTL histone methyl-lysine binding protein 4)
